substrate-1
Homo sapiens, Harmonizome dataset Phosphosite Textmining Biological Term Annotations

Set type: biological term
Association: protein-biological term associations by occurrence of biological term in abstracts of publications describing phosphosite on protein
Measurement: association by text-mining

Genes (36):
PPP1R12A, SYK, IGF1R, STAT3, FBXW8, IL4R, PTPN11, GAB2, MAPK14, MAPK8, RPS6KB1, AKT1S1, DOK2, TSC2, AKT1, NOS3, MAPK3, EIF4EBP1, GSK3A, MTOR, JUN, RPS6, PDE3B, STK11, FOXO1,
SIRPA, PIK3R1, GSK3B, INSR, IRS1, RET, MAPK1, PRKAA1, IKBKB, AKT2, UBXN1
